Set: PMC7471622-mmc6.xlsx-up Or Down Age Toddler adult-Unnamed 5
Species: Homo sapiens
Database: Enrichr library Rummagene signatures
Study: PMC7471622
Set type: gene sets mined from supplementary tables of open-access papers
Resource: https://rummagene.com/

Labelled up (19):
AGT, ANXA1, APP, ARHGEF2, BAD, BOK, CASP1, DDX3X, EMP1, ITPRIP, KITLG, PTEN, RNASEL, SFRP2, SPTAN1, THBS1, TIMP3, TRAF2, TSPO
